ribonuclease inhibitor activity
Danio rerio, Gene Ontology annotations

Binds to and stops, prevents or reduces the activity of ribonuclease.

Identifier: GO:0008428
Synonyms: RNA nuclease inhibitor activity
Parent terms: is a nuclease inhibitor activity
Child terms with annotated genes: endoribonuclease inhibitor activity (1)
Aspect: molecular function
Evidence codes: IBA biological aspect of ancestor; ISS sequence or structural similarity

Genes annotated directly (2):
- brat1 (BRCA1 associated ATM activator 1): enables, ISS
- si:dkey-23k10.3 (si:dkey-23k10.3): enables, IBA

Further genes annotated to more specific terms (1):
- tmbim6 (transmembrane BAX inhibitor motif containing 6)
